Organism: Homo sapiens
Source: Enrichr library Rummagene transcription factors
Set type: gene sets mined from supplementary tables of open-access papers
Resource: https://rummagene.com/

Genes (20):
- CD40LG (CD40 ligand)
- CD28 (CD28 molecule)
- TNFRSF4 (TNF receptor superfamily member 4)
- B2M (beta-2-microglobulin)
- CD27 (CD27 molecule)
- TNFSF14 (TNF superfamily member 14)
- TNFSF9 (TNF superfamily member 9)
- KLF2 (KLF transcription factor 2)
- TNFRSF9 (TNF receptor superfamily member 9)
- ICAM1 (intercellular adhesion molecule 1)
- CD70 (CD70 molecule)
- DNMT1 (DNA methyltransferase 1)
- ICOSLG (inducible T cell costimulator ligand)
- EDNRB (endothelin receptor type B)
- ITGB2 (integrin subunit beta 2)
- EZH2 (enhancer of zeste 2 polycomb repressive complex 2 subunit)
- TNFSF4 (TNF superfamily member 4)
- CD40 (CD40 molecule)
- VEGFA (vascular endothelial growth factor A)
- ICOS (inducible T cell costimulator)

Set: PMC10310742-41698 2023 415 MOESM1 ESM.pdf-27-IRF5 IRF5
Study: PMC10310742
